Organism: Saccharomyces cerevisiae
Source: YeastEnrichr library GO Molecular Function 2018
Set type: genes annotated to a Gene Ontology molecular function

Genes (41):
ECM18 YEH1 ROG1 BST1 LDH1 SOL3 TGL1 AYR1 PTH4 RRT2 SOL1 TGL5 YDL057W PLB1 FRS2 ICT1 TGL4 TGL2 CLD1 SPO1 YDL086W PTH1 TGL3 YEH2 MGL2
LPX1 DTD1 PLB3 EEB1 LPL1 YDR444W PTH2 PLB2 YPR147C EHT1 SOL4 PPE1 NTE1 SOL2 YDL109C YJU3

Gene set: carboxylic ester hydrolase activity (GO:0052689)
